Organism: Homo sapiens
Source: Enrichr library Rummagene signatures
Set type: gene sets mined from supplementary tables of open-access papers
Resource: https://rummagene.com/

Labelled up (166):
CDR2, RSL1D1, GTF2E2, WDR75, ENOPH1, ZC3H12C, MTPAP, TIPARP, ACER3, TRMT11, RPS6, MTFR1, DNAJB6, DDIAS, NUP153, TARS1, EZH2, ELL2, CEP20, BMS1, ZBTB43, BUB1, PLS1, RPL17, PUM3,
MORF4L2, WDR43, SMS, UBA6, GTPBP4, IL1RAPL1, KIF14, OAT, MELK, NUSAP1, NAMPT, B3GNT2, SLC38A2, ASPM, CBX3, RPL6, METAP1, ZNF286A, EFNA1, FOSB, PPM1B, EIF4B, LACTB, PPARG, CGAS,
NACA, SLC38A1, AMD1, ACAP2, SOCS5, PCMT1, CRLF3, STRN3, UBE3C, SGO1, LYAR, STIL, UBR5, LYPLA1, TNFAIP3, UBE2D3, EIF5B, PHKB, CKAP2L, LRRC58, ACAT1, GMPS, STT3B, ARIH1, KIF20B,
FAF2, UAP1, HSPA14, SIX4, PRC1, MIMS1, RABGGTB, SYF2, RPS3A, CUL1, RPL7, NSA2, CDK7, CDC14C, TENT4B, PPTC7, BCCIP, UCHL5, VIRMA, RPRD1A, CSTF3, HAPSTR1, SARNP, HSPA4, TBC1D31,
YOD1, ZNF286B, SLC25A36, TFRC, ASCC3, HEATR1, RPAP3, ANKRD17, CASK, KNTC1, RPF2, IL13RA2, POLA1, PPAT, UGCG, NUP160, PRKDC, CENPE, PKP2, GNG10, ERI1, PAICS, IREB2, ELOVL6, PCF11,
UIMC1, SINHCAF, RSRC1, SLC25A24, BRIX1, CPEB4, SNRPB2, IFRD1, ANKRD12, MYCBP2, RAD51AP1, ANKRD10, ARL14, BAZ1A, MRPL13, CLEC2D, NUCLEOLIN, DNAJA2, DDX10, KLHL8, MASTL, SLTM, HMGCR, SDE2, ETFA,
RIPK2, HPRT1, EIF5, NRIP1, TP53BP2, BUB3, PTPRF, FOXJ3, ITPRID2, FAM117B, PARPBP, CDC14B, ATP23, ZNF277, MTAP, CHD1

Gene set: PMC3806867-pone.0077232.s004.xlsx-VENNTURE Gene List UP-6
Study: PMC3806867
